# GGCACCA

Organism: Homo sapiens
Source: miEAA, miRBase Seed family mature

microRNAs (2):
- hsa-miR-593-5p
- hsa-miR-9851-3p
